Organism: Danio rerio
Source: Gene Ontology annotations
Aspect: biological process
Evidence codes: IEA electronic annotation

Genes annotated directly (1):
- rpusd4 (RNA pseudouridine synthase D4): involved in, IEA

Further genes annotated to more specific terms (4):
- gtpbp3
- mto1
- trmt5 (tRNA methyltransferase 5)
- trmu (tRNA 5-methylaminomethyl-2-thiouridylate methyltransferase)

GO term: mitochondrial RNA modification
Any RNA modification that takes place in mitochondrion.
Identifier: GO:1900864
Parent terms: is a mitochondrial RNA metabolic process; is a RNA modification
Child terms with annotated genes: mitochondrial tRNA modification (4)
